Haemonchus contortus: curated Gene Ontology annotations
Source: UniProt-GOA
Evidence codes: EXP inferred from experiment; IC inferred by curator; IDA direct assay; IMP mutant phenotype; IPI physical interaction; ISS sequence or structural similarity

membrane (cellular component, GO:0016020)
- GAL-1 (32 kDa beta-galactoside-binding lectin): located in, EXP PMID:10599080

nucleus (cellular component, GO:0005634)
- Q4G338 (Peptidyl-prolyl cis-trans isomerase E): located in, IDA PMID:15830208

plasma membrane (cellular component, GO:0005886)
- P91730 (Glutamate-gated chloride channel subunit beta): located in, ISS

postsynaptic membrane (cellular component, GO:0045211)
- P91730: located in, ISS

DNA binding (molecular function, GO:0003677)
- Q4G338: enables, IDA PMID:15830208

GTPase activity (molecular function, GO:0003924)
- P50719 (Tubulin alpha chain): enables, ISS

RNA binding (molecular function, GO:0003723)
- Q4G338: enables, IDA PMID:15830208

copper ion binding (molecular function, GO:0005507)
- SOD (Extracellular superoxide dismutase [Cu-Zn]): enables, ISS

nucleotide binding (molecular function, GO:0000166)
- Q4G338: enables, IDA PMID:15830208

peptide binding (molecular function, GO:0042277)
- Q4G338: enables, IDA PMID:15830208

peptidyl-prolyl cis-trans isomerase activity (molecular function, GO:0003755)
- Q4G338: enables, IDA PMID:15830208

protein binding (molecular function, GO:0005515)
- GAL-1: enables, IPI with UniProtKB:I6VSD2 PMID:28870237; enables, IPI with UniProtKB:O94886 PMID:28870237; enables, IPI with UniProtKB:A0A452G813 PMID:25879191

zinc ion binding (molecular function, GO:0008270)
- SOD: enables, ISS

negative regulation of mononuclear cell proliferation (biological process, GO:0032945)
- GAL-1: involved in, IDA PMID:28870237

negative regulation of nitric oxide biosynthetic process (biological process, GO:0045019)
- GAL-1: involved in, IDA PMID:28870237

positive regulation of apoptotic process (biological process, GO:0043065)
- GAL-1: involved in, IDA PMID:28870237

protein folding (biological process, GO:0006457)
- Q4G338: involved in, IC PMID:15830208

regulation of apoptotic process (biological process, GO:0042981)
- GAL-1: involved in, IMP PMID:27337943

regulation of cytokine production (biological process, GO:0001817)
- GAL-1: involved in, IDA PMID:28870237; involved in, IMP PMID:25879191; involved in, IMP PMID:27337943

regulation of mononuclear cell proliferation (biological process, GO:0032944)
- GAL-1: involved in, IMP PMID:25879191; involved in, IMP PMID:27337943

regulation of nitric oxide biosynthetic process (biological process, GO:0045428)
- GAL-1: involved in, IMP PMID:25879191; involved in, IMP PMID:27337943

regulation of phagocytosis (biological process, GO:0050764)
- GAL-1: involved in, IMP PMID:25879191; involved in, IMP PMID:27337943
